# PE(P-18:1(11Z)/20:5(5Z,8Z,11Z,14Z,17Z))

Organism: Homo sapiens
Source: Harmonizome dataset HMDB Metabolites of Enzymes
Set type: metabolite
Association: protein-metabolite associations by manual literature curation
Measurement: association by literature curation

Genes (30):
- CEPT1 (choline/ethanolamine phosphotransferase 1)
- NAPEPLD (N-acyl phosphatidylethanolamine phospholipase D)
- ATP9A (ATPase phospholipid transporting 9A)
- PLSCR4 (phospholipid scramblase 4)
- ATP11B (ATPase phospholipid transporting 11B (putative))
- ATP8B4 (ATPase phospholipid transporting 8B4 (putative))
- ATP10D (ATPase phospholipid transporting 10D (putative))
- SELENOI (selenoprotein I)
- ATP8A2 (ATPase phospholipid transporting 8A2)
- ABHD4 (abhydrolase domain containing 4, N-acyl phospholipase B)
- ATP8B2 (ATPase phospholipid transporting 8B2)
- ATP10B (ATPase phospholipid transporting 10B (putative))
- PLD3 (phospholipase D family member 3)
- PLSCR1 (phospholipid scramblase 1)
- PLD1 (phospholipase D1)
- ATP10A (ATPase phospholipid transporting 10A (putative))
- ATP11A (ATPase phospholipid transporting 11A)
- PEBP4 (phosphatidylethanolamine binding protein 4)
- PLSCR2 (phospholipid scramblase 2)
- PLSCR3 (phospholipid scramblase 3)
- PEBP1 (phosphatidylethanolamine binding protein 1)
- ATP8A1 (ATPase phospholipid transporting 8A1)
- ATP8B3 (ATPase phospholipid transporting 8B3)
- PLD2 (phospholipase D2)
- ATP11C (ATPase phospholipid transporting 11C (ATP11C blood group))
- PLTP (phospholipid transfer protein)
- PLSCR5 (phospholipid scramblase family member 5)
- PISD (phosphatidylserine decarboxylase)
- ATP8B1 (ATPase phospholipid transporting 8B1)
- PLD4 (phospholipase D family member 4)

Link: http://www.hmdb.ca/metabolites/HMDB11420
